Organism: Caenorhabditis elegans
Source: WormEnrichr library Anatomic Associations WormBase 2018
Set type: genes associated with an anatomical structure

Genes (9):
unc-32, gsr-1, elt-2, srh-2, rsks-1, F53H8.3, pha-4, nhr-79, F22B7.9

Set: Epra(WBbt:0006321)
